ceramide cholinephosphotransferase activity
Danio rerio, Gene Ontology annotations

Catalysis of the reaction: CDP-choline + ceramide = CMP + H+ + sphingomyelin.

Identifier: GO:0047493
Parent terms: is a phosphotransferase activity, for other substituted phosphate groups
Aspect: molecular function
Evidence codes: IBA biological aspect of ancestor

Genes annotated directly (1):
- sgms2a (sphingomyelin synthase 2a): enables, IBA
